GO0032808 lacrimal gland development
Mus musculus, miEAA, miRWalk GO mature

microRNAs (2):
mmu-miR-31-5p mmu-miR-758-3p
